Organism: Homo sapiens
Source: miEAA, NPInter mature

microRNAs (16):
- hsa-miR-331-3p
- hsa-miR-616-3p
- hsa-miR-133b
- hsa-miR-188-3p
- hsa-miR-448
- hsa-miR-655-3p
- hsa-miR-1323
- hsa-miR-154-3p
- hsa-miR-133a-3p
- hsa-miR-373-3p
- hsa-miR-548o-3p
- hsa-miR-4276
- hsa-miR-1297
- hsa-miR-4297
- hsa-miR-26a-2-3p
- hsa-miR-26b-3p

microRNA set: ZNF286A
